# gangliosidosis gm2

Organism: Homo sapiens
Source: Harmonizome dataset DISEASES Text-mining Gene-Disease Association Evidence Scores
Set type: disease
Association: gene-disease associations from automated text-mining of biomedical literature
Measurement: association by text-mining

Genes (76):
- HEXA (hexosaminidase subunit alpha)
- HEXB (hexosaminidase subunit beta)
- HEXD (hexosaminidase D)
- GM2A (ganglioside GM2 activator)
- ETFA (electron transfer flavoprotein subunit alpha)
- CTSA (cathepsin A)
- GLB1 (galactosidase beta 1)
- SHD (Src homology 2 domain containing transforming protein D)
- INTS5 (integrator complex subunit 5)
- NAGA (alpha-N-acetylgalactosaminidase)
- PSAP (prosaposin)
- ARSH (arylsulfatase family member H)
- ARSA (arylsulfatase A)
- GBA1 (glucosylceramidase beta 1)
- MS4A4E (membrane spanning 4-domains A4E)
- GAA (alpha glucosidase)
- GLTP (glycolipid transfer protein)
- ENC1 (ectodermal-neural cortex 1)
- UGCG (UDP-glucose ceramide glucosyltransferase)
- ATCAY (ATCAY kinesin light chain interacting caytaxin)
- IDS (iduronate 2-sulfatase)
- NPC1 (NPC intracellular cholesterol transporter 1)
- NEU1 (neuraminidase 1)
- SNCB (synuclein beta)
- MS4A6A (membrane spanning 4-domains A6A)
- DARS2 (aspartyl-tRNA synthetase 2, mitochondrial)
- GBA2 (glucosylceramidase beta 2)
- M6PR (mannose-6-phosphate receptor, cation dependent)
- GCNT4 (glucosaminyl (N-acetyl) transferase 4)
- IGF2R (insulin like growth factor 2 receptor)
- GCNT1 (glucosaminyl (N-acetyl) transferase 1)
- ENGASE (endo-beta-N-acetylglucosaminidase)
- ACP2 (acid phosphatase 2, lysosomal)
- TWNK (twinkle mtDNA helicase)
- MPI (mannose phosphate isomerase)
- NEU2 (neuraminidase 2)
- PANK1 (pantothenate kinase 1)
- CKAP5 (cytoskeleton associated protein 5)
- GALC (galactosylceramidase)
- DPAGT1 (dolichyl-phosphate N-acetylglucosaminephosphotransferase 1)
- AFP (alpha fetoprotein)
- GCNT2 (glucosaminyl (N-acetyl) transferase 2 (I blood group))
- LAMP1 (lysosome associated membrane protein 1)
- EPHA1 (EPH receptor A1)
- ASAH1 (N-acylsphingosine amidohydrolase 1)
- AIF1 (allograft inflammatory factor 1)
- TFEB (transcription factor EB)
- CCL3 (C-C motif chemokine ligand 3)
- NAGLU (N-acetyl-alpha-glucosaminidase)
- APTX (aprataxin)
- KIF11 (kinesin family member 11)
- SKAP2 (src kinase associated phosphoprotein 2)
- PTGDS (prostaglandin D2 synthase)
- MBTPS1 (membrane bound transcription factor peptidase, site 1)
- UBR5 (ubiquitin protein ligase E3 component n-recognin 5)
- GBE1 (1,4-alpha-glucan branching enzyme 1)
- SACS (sacsin molecular chaperone)
- UBC (ubiquitin C)
- RPS27A (ribosomal protein S27a)
- GALNS (galactosamine (N-acetyl)-6-sulfatase)
- BIN1 (bridging integrator 1)
- AGL (amylo-alpha-1,6-glucosidase and 4-alpha-glucanotransferase)
- UBB (ubiquitin B)
- NPC2 (NPC intracellular cholesterol transporter 2)
- SYN1 (synapsin I)
- PICALM (phosphatidylinositol binding clathrin assembly protein)
- NCR3 (natural cytotoxicity triggering receptor 3)
- SPHK1 (sphingosine kinase 1)
- MRC1 (mannose receptor C-type 1)
- MCOLN1 (mucolipin TRP cation channel 1)
- NPTX2 (neuronal pentraxin 2)
- PHEX (phosphate regulating endopeptidase X-linked)
- CHIT1 (chitinase 1)
- IDUA (alpha-L-iduronidase)
- CCL21 (C-C motif chemokine ligand 21)
- GALT (galactose-1-phosphate uridylyltransferase)
